# retinoblastoma

Organism: Homo sapiens
Source: Harmonizome dataset DISEASES Text-mining Gene-Disease Association Evidence Scores
Set type: disease
Association: gene-disease associations from automated text-mining of biomedical literature
Measurement: association by text-mining

A retinal cell cancer and malignant neoplasm of retina and neuroblastoma and neuroendocrine tumors that derives_from the tissues of the retina. (Human Disease Ontology, DOID_768)

Genes (609):
RB1, CDK4, CDK2, CCND1, TP53, CDKN2A, CDKN1A, CDK6, E2F4, RBL2, CDKN1B, E2F3, ESD, E2F1, CCND3, MDM2, CDK1, TICAM2, CCND2, PCNA, E2F5, RBBP4, AKT1, MYBL2, CDC25A,
TGFB1, ID2, HRAS, HDAC1, FOS, AK6, RCC1, SKP2, CASP3, JUN, MYC, MYOD1, PARP1, CCNB1, BDP1, BAX, H3-3B, H3-3A, H3-7, CDK7, HDAC9, SMARCA4, CDK9, PTPA, KDM5A,
CDKN2C, ESCO2, E2F6, CCNE1, CDKN2D, CIB1, PSMD10, ENO2, SAG, ESR1, ARID4A, MYCN, SMARCA2, CCNA2, DHFR, GTF2B, CHKA, CDKN1C, KIF14, PTEN, PPP1CA, LGALS4, EGFR, MYOG, MCM7,
HBP1, VSX2, RBP3, CHEK1, E2F7, CDC6, EP400, RFC5, AHR, CDK5, DEK, RFC3, GLB1, BIRC5, TRRAP, CCNE2, RFC4, TEN1, RBAK, ATM, MDM4, MTOR, SUV39H1, DNMT1, GABPB1,
H4C8, H4C15, H4C3, H4C11, H4C12, H4C4, H4C9, H4C6, H4C1, H4C2, H4C5, H4C14, RPS6KB1, H4C13, H4C16, ERBB2, MAPK3, BCL2L1, RBL1, LIN9, ZHX2, E2F8, SMYD2, KRAS, TRIP11,
CCNH, SRC, RFC1, YY1, CRYAA, LIN54, GSTA3, KIF13A, DDX1, GSTA2, PPARG, GSTA4, RBBP9, RPL34, GSTA1, SPHAR, RBBP6, GSK3B, CDKN2B, AR, BRCA1, CDH1, DGKZ, IGF1, TBP,
LIN52, PRDM2, UHRF1, NGF, XPO1, TCF3, LMNA, PHB1, SP1, CDC25C, MKI67, CRX, NRAS, GADD45A, PIK3R3, CCNDBP1, TERT, ID1, MORF4, RFC2, BRCA2, NCAPD3, USP4, CCNT2, MCM2,
CDH11, KAT2B, SAP30, FGF2, CASP8, TFDP1, THOC1, H2AX, MRFAP1, GRWD1, PRKN, ERBB3, WT1, HSPA8, CDT1, TAF8, SNW1, KDM6A, BCL2, DNTT, DNMT3B, EIF4EBP1, ZNF266, SYP, SMARCB1,
CR1, PPP2CA, TYMS, FGF1, MYB, ECT2, STAT3, TNS1, AURKB, PAX6, BANF1, NDN, INSM1, ANP32A, SMARCA1, SMYD1, RHO, CSNK2A1, CCNC, CREBBP, OR2AG1, HDAC2, EPCAM, CUL7, RBBP8,
UBTF, CD34, SERPINB2, CSN1S1, MYF5, CASP9, PPM1D, ATF7, IL3, HSP90AA1, LIN37, UBR4, BMI1, XIAP, ANXA5, MECOM, APAF1, CREB1, ACTB, DDX47, RB1CC1, ABCG2, RECQL4, NUFIP1, HDAC3,
CTCF, MYCL, KLHL26, PIERCE1, SMYD5, FBXL16, PRB1, TGFB2, MED4, MYH10, EFNA5, MEN1, ODC1, TRIM24, NOTCH1, BBOX1, SYK, CCNG1, PPP5C, CUL1, SIN3B, E4F1, PPP1R26, FBXW8, PPP2CB,
HIF1A, PPP6C, NRL, ZNF226, PTGS2, UBE3A, PGR, BCL2L11, ACTG1, LIMD1, PLK1, KPNA7, SERTAD1, EZH2, TFDP2, PPP1CB, BCOR, PPP3CC, CEP350, PPP3CB, CEBPD, FNBP1, PPP1CC, C17orf75, PCDHA2,
MCM6, FASN, IL6, PPP3CA, PPEF1, ZNF354A, SMYD3, CEBPB, RUNX2, INS, PRMT5, MAPK9, CUL2, ZNF222, MIB1, VEGFA, STAT1, CDC20, GFAP, CDCA4, CD44, VDR, MAPK14, KIF20A, RNF175,
NF1, ZER1, RAC3, APC, NUCLEOLIN, ZBTB5, IGFBP7, RAC1, PDE6G, FKBP1A, SMAD2, MAP2, SKP1, ORC2, RHAG, MIR17, RASSF1, HELLS, MAPK8, GTF2I, ANAPC2, MCM3, CASP7, IGF1R, MYEF2,
PCDH8, ABCF3, RLBP1, DISP2, CDC37, CALM3, CALM2, RPS6, RET, HMGA1, SNAPC1, TEP1, CALM1, SMARCC1, TFDP3, RACGAP1, CDC45, CTCFL, LRIG2, VPS39, FHDC1, CDKN2AIP, KDM5B, CENPF, PTER,
PPP4C, RACK1, B3GAT1, PLXNB2, MNX1, IRS1, SIRT1, CDH13, FRK, TIAM1, YIPF1, DISP3, LTF, PDGFB, TP53RK, CD99, MRTFA, COX5A, IFNA1, FOXM1, PRC1, RBPJ, ID3, DYRK1A, NGFR,
SLC4A1AP, FNBP4, EVPL, JUND, ANK1, DRAM1, PCGF2, NFX1, IL2, TOP1, KATNA1, PPP1R1C, SMPD3, MYBL1, GMNN, NUMA1, AIFM1, EGR1, GRAP2, CSN2, CSF1R, RARB, SMAD7, SSBP3, GADD45G,
CDKN3, BMP2, ELK1, H3C15, H3C13, H3C14, FGF7, MMP2, IGF2, SPI1, RPA2, BCL3, E2F2, GDI2, FN1, SMC1B, NCAM1, ATF2, ITGAM, GTF2F1, IVL, UCP1, ELF1, FHIT, FOXK1,
PTCH1, KLF10, ANP32D, CIITA, NANOG, DIAPH1, RNF123, TP73, BRWD1, CDX1, CNST, FOXP2, FRS2, LMO2, RNF40, RXRA, H2BC26, MAX, DLG2, H2BC18, CDC27, CAST, TOB1, H2BC1, H2BC5,
H2BC9, C1QBP, ZFPM1, BHLHE23, GTF3C1, CDC25B, FGFR3, MITF, CGRRF1, ABCE1, CCNT1, TRIM15, SMAD3, FBXW7, H2BC4, H2BC7, PAX2, DNAJB1, COPS5, TRIM10, BAZ1A, ESR2, RBP1, REXO4, DCAF7,
TSC22D3, PURB, MAP4, CDK18, GRID2IP, PIK3CA, CDH2, GREM2, NIM1K, APRT, ANP32CP, FGF3, TGFBR2, BTAF1, RCN2, IGF2R, DNAH8, RCBTB2, PPP1R9B, STC1, SLC5A6, ACACB, CD40LG, STAG3, EMD,
KDM6B, DUSP26, NPM1, DICER1, ABCF1, IKBKG, ABCC4, MET, BRD2, FASLG, THAP1, ABCC1, CD82, OIP5, CCNA1, CARD17P, HDAC7, RPL11, CRHR1, PSMD14, MIER1, DNMT3A, HSPA4, ARID4B, MPRIP,
CDK8, TRIM26, FOXK2, KAT5, PCGF1, NCOR1, USP39, NUP153, SNIP1, TFAP2B, SMAD4, CFAP20, DISP1, HMGA2, ID4, OSM, OGFR, ZBTB7A, CDC42, HLA-G, SRGAP1, RASSF8, AURKA, KPNA2, BHLHE40,
CAT, TOPBP1, OTX2, PIDD1, STK11, ERAS, ASS1, PVALB, MLX, ASPN, NDP, BPIFA1, PER3, MMD, NDUFS3, LCK, ABCC2, SCN10A, ARHGAP32, PER2, KRT18, MSH2, CHGA, XPA, PER1,
MAOA, FGD1, MLH1, SMUG1, SRY, NME4, NME3, TSC2, FGFR2
